GO term: protein localization to kinetochore
Species: Xenopus laevis
Database: Gene Ontology annotations
Description: Any process in which a protein is transported to, or maintained at, the kinetochore.
Identifier: GO:0034501
Synonyms: protein localisation to kinetochore
Parent terms: is a protein localization to chromosome, centromeric region; is a protein localization to condensed chromosome
Aspect: biological process
Evidence codes: IEA electronic annotation; ISS sequence or structural similarity

Genes annotated directly (4):
- aurkb.L (aurora kinase B L homeolog): acts upstream of or within, ISS
- aurkb.S (aurora kinase B S homeolog): acts upstream of or within, ISS
- spdl1.L (spindle apparatus coiled-coil protein 1 L homeolog): acts upstream of or within, IEA; ISS
- spdl1.S (spindle apparatus coiled-coil protein 1 S homeolog): acts upstream of or within, IEA; ISS
